GO term: negative regulation of autophagic cell death
Species: Sus scrofa
Database: Gene Ontology annotations
Description: Any process that stops, prevents or reduces the frequency, rate or extent of autophagic cell death.
Identifier: GO:1904093
Synonyms: down regulation of autophagic cell death; down regulation of programmed cell death by macroautophagy; down-regulation of autophagic cell death; down-regulation of programmed cell death by macroautophagy; downregulation of autophagic cell death; downregulation of programmed cell death by macroautophagy
Parent terms: is a negative regulation of programmed cell death; is a regulation of autophagic cell death
Regulates: negatively regulates autophagic cell death
Aspect: biological process
Evidence codes: IEA electronic annotation

Genes annotated directly (2):
- TREM2 (triggering receptor expressed on myeloid cells 2): involved in, IEA
- LAPTM5 (lysosomal protein transmembrane 5): involved in, IEA
